decreased common myeloid progenitor cell number
Mus musculus, Mouse Genome Informatics, Mammalian Phenotype annotations of single-gene genotypes

reduced number of progenitor cells committed to myeloid lineage, including the megakaryocyte and erythroid lineages

Identifier: MP:0008813
Synonyms: reduced cfu-gemm number; reduced common myeloid progenitor cell number
Parent terms: is a abnormal common myeloid progenitor cell morphology
Child terms with annotated genes: absent common myeloid progenitor cells (15)

Genes whose perturbation gives this phenotype (37):
- Ank1 (ankyrin 1, erythroid): Ank1<M1Wlst>/Ank1<M1Wlst> PMID:21193012
- Arid3a (AT-rich interaction domain 3A): Arid3a<tm1Pwt>/Arid3a<tm1Pwt> PMID:21199920
- Brca2 (breast cancer 2, early onset): Brca2<tm1Kamc>/Brca2<tm1Kamc> PMID:16859999
- Ccr2 (C-C motif chemokine receptor 2): Ccr2<tm1Ifc>/Ccr2<tm1Ifc> PMID:9366570
- Crbn (cereblon): Crbn<tm1.1Ble>/Crbn<tm1.1Ble> PMID:30064974
- Crebbp (CREB binding protein): Crebbp<tm1Dli>/Crebbp<+> PMID:10673499
- Cxcl12 (C-X-C motif chemokine ligand 12): Cxcl12<tm3.1(HBEGF/EGFP)Tng>/Cxcl12<+> PMID:20850355
- Ddrgk1 (DDRGK domain containing 1): Ddrgk1<tm1b(EUCOMM)Hmgu>/Ddrgk1<tm1b(EUCOMM)Hmgu> PMID:26544067
- Dhfr (dihydrofolate reductase): Dhfr<orana>/Dhfr<orana> PMID:26830229
- Dkc1 (dyskeratosis congenita 1, dyskerin): Dkc1<tm1Ppp>/Y PMID:12522253
- dm (diminutive): dm/dm PMID:4596202
- Ercc1 (excision repair cross-complementing rodent repair deficiency, complementation group 1): Ercc1<tm1Jhjh>/Ercc1<tm1Jhjh> PMID:22701168; Ercc1<tm2Jhjh>/Ercc1<tm2Jhjh> PMID:22701168; Ercc1<tm1Jhjh>/Ercc1<tm2Jhjh> PMID:22701168
- Fancc (Fanconi anemia, complementation group C): Fancc<tm1Mab>/Fancc<tm1Mab> PMID:11493445
- Gata2 (GATA binding protein 2): Gata2<tm4.1Sho>/Gata2<tm4.1Sho> PMID:21398579
- Ifnb1 (interferon beta 1, fibroblast): Ifnb1<tm1Acgp>/Ifnb1<tm1Acgp> PMID:14597717
- Ifng (interferon gamma): Ifng<tm1.1Hayg>/Ifng<tm1.1Hayg> PMID:25342713
- Il6st (interleukin 6 signal transducer): Il6st<tm1Kish>/Il6st<tm1Kish> PMID:8552649
- Kat6a (K(lysine) acetyltransferase 6A): Kat6a<tm1.1Glac>/Kat6a<tm1.1Glac> PMID:19264921
- Kmt2a (lysine (K)-specific methyltransferase 2A): Kmt2a<tm1.1Brad>/Kmt2a<tm1.1Brad> PMID:18371367; Kmt2a<tm1.1Mlc>/Kmt2a<tm1.1Mlc> PMID:21670200
- Kmt2e (lysine (K)-specific methyltransferase 2E): Kmt2e<tm1.1Hjf>/Kmt2e<tm1.1Hjf> PMID:18952892
- Lif (leukemia inhibitory factor): Lif<tm1Phb>/Lif<tm1Phb> PMID:8497320
- Meis1 (Meis homeobox 1): Meis1<tm1Ngc>/Meis1<tm1Ngc> PMID:14713950
- Mirc11: Mirc11<tm1Rdhl>/Mirc11<tm1Rdhl> PMID:27084569
- Mpl (Mpl proto-oncogene, thrombopoietin receptor): Mpl<hlb219>/Mpl<hlb219> PMID:19059699
- Msi2 (musashi RNA-binding protein 2): Msi2<Gt(E035H03)Wrst>/Msi2<Gt(E035H03)Wrst> PMID:21613258
- Myb (Myb proto-oncogene, transcription factor): Myb<tm1Ssp>/Myb<tm1Ssp> PMID:1709592
- Myc (Myc proto-oncogene, bHLH transcription factor): Myc<tm1Jlc>/Myc<tm1Jlc> PMID:12368264
- Pclaf (PCNA clamp associated factor): Pclaf<tm1.1Lkd>/Pclaf<tm1.1Lkd> PMID:21844206
- Pdia6 (protein disulfide isomerase associated 6): Pdia6<em1Btlr>/Pdia6<m1Btlr> PMID:31985756
- Rapgef2 (Rap guanine nucleotide exchange factor (GEF) 2): Rapgef2<tm1.2Hous>/Rapgef2<tm1.2Hous> PMID:20595512
- Rassf2 (Ras association (RalGDS/AF-6) domain family member 2): Rassf2<tm1Dlim>/Rassf2<tm1Dlim> PMID:22227519
- Rps27l (ribosomal protein S27-like): Rps27l<Gt(IST11658B7)Tigm>/Rps27l<Gt(IST11658B7)Tigm> PMID:25144937
- Slc20a1 (solute carrier family 20, member 1): Slc20a1<tm1.2Lbek>/Slc20a1<tm1.2Lbek> PMID:20161774
- Slx4 (SLX4 structure-specific endonuclease subunit): Slx4<tm1a(EUCOMM)Wtsi>/Slx4<tm1a(EUCOMM)Wtsi> PMID:21240276
- Sod1 (superoxide dismutase 1, soluble): Sod1<tm1Cep>/Sod1<tm1Cep> PMID:11493445
- Tle4 (transducin-like enhancer of split 4): Tle4<tm1.2Dasw>/Tle4<tm1.2Dasw> PMID:25153823
- Trp53 (transformation related protein 53): Trp53<tm2Wahl>/Trp53<tm2Wahl> PMID:21724834

Further genes annotated to more specific terms (10):
Pbx1, Jak2, Spi1, Tal1, Hip1, Cebpa, Adar, Ly6a, Bub1b, Atf4
